# R4AR(WBbt:0004029)

Organism: Caenorhabditis elegans
Source: WormEnrichr library Anatomic Associations WormBase 2018
Set type: genes associated with an anatomical structure

Genes (27):
- che-2 (WD_REPEATS_REGION domain-containing protein)
- arl-13 (ADP-ribosylation factor-like protein 13B)
- eat-20 (Abnormal pharyngeal pumping eat-20)
- bbs-8 (Tetratricopeptide repeat protein 8)
- arl-6 (ADP-ribosylation factor-like protein 6)
- mab-21 (Protein male abnormal 21)
- mec-6 (Mechanosensory abnormality protein 6)
- mab-3 (Protein male abnormal 3)
- bbs-1 (BBSome complex member BBS1)
- bbs-5 (BBSome complex member bbs-5)
- mab-20 (Semaphorin-2A)
- lov-1 (Location of vulva defective 1)
- ceh-13 (Homeobox protein ceh-13)
- ida-1 (Receptor-type tyrosine-protein phosphatase-like ida-1)
- sop-3 (Mediator complex subunit 1;Mediator of RNA polymerase II transcription subunit 1.1)
- bbs-2 (BBSome complex member bbs-2)
- mab-23 (DM domain-containing protein mab-23)
- ins-2 (putative insulin-like peptide beta-type 2)
- unc-17 (Vesicular acetylcholine transporter unc-17)
- osm-5 (Intraflagellar transport protein 88 homolog)
- dmd-3 (Doublesex- and mab-3-related transcription factor dmd-3)
- che-13 (Intraflagellar transport protein che-13)
- pkd-2 (Polycystin-2)
- cho-1 (High-affinity choline transporter 1)
- osm-12 (BBSome complex member bbs-7)
- unc-130 (Forkhead box protein unc-130)
- ldb-1 (LIM domain-binding protein 1;LIM interaction domain-containing protein)
